Gonadotropin-Resistant Ovary Syndrome
Homo sapiens, DisGeNET, all sources

UMLS: C0086367
Class: Disease or Syndrome

Score 0.3 or more (6):
CYP2C19 FMR1 NR5A1 NFE2L2 WT1 XPNPEP2

Score below 0.1, mostly text-mined (3):
FSHR AGRP ARTN
